neuron projection regeneration
Sus scrofa, Gene Ontology annotations

The regrowth of neuronal processes such as axons or dendrites in response to their loss or damage.

Identifier: GO:0031102
Parent terms: is a regeneration; is a neuron projection development; is a cellular response to stress
Child terms with annotated genes: axon regeneration (3); dendrite regeneration (1)
Aspect: biological process
Evidence codes: IBA biological aspect of ancestor

Genes annotated directly (1):
- OMG (oligodendrocyte myelin glycoprotein): involved in, IBA

Further genes annotated to more specific terms (4):
- NREP (neuronal regeneration related protein)
- PTN (pleiotrophin)
- CSPG5 (chondroitin sulfate proteoglycan 5)
- APOD (apolipoprotein D)
